Set: adult t-cell lymphoma cell line
Species: Homo sapiens
Database: Harmonizome dataset TISSUES Text-mining Tissue Protein Expression Evidence Scores
Set type: tissue
Association: protein-tissue associations from automated text-mining of biomedical literature
Measurement: association by text-mining

Genes (80):
- ATL2 (atlastin GTPase 2)
- NKAIN2 (sodium/potassium transporting ATPase interacting 2)
- FOXN2 (forkhead box N2)
- HIGD1A (HIG1 hypoxia inducible domain family member 1A)
- CDC37 (cell division cycle 37, HSP90 cochaperone)
- ANAPC5 (anaphase promoting complex subunit 5)
- HBZ (hemoglobin subunit zeta)
- MIR130B (microRNA 130b)
- CNTN2 (contactin 2)
- CDKL5 (cyclin dependent kinase like 5)
- HSPA1B (heat shock protein family A (Hsp70) member 1B)
- IL17RB (interleukin 17 receptor B)
- FAF1 (Fas associated factor 1)
- IL2 (interleukin 2)
- BATF (basic leucine zipper ATF-like transcription factor)
- KCNG1 (potassium voltage-gated channel modifier subfamily G member 1)
- HDAC8 (histone deacetylase 8)
- CCL3L1 (C-C motif chemokine ligand 3 like 1)
- CDKN2C (cyclin dependent kinase inhibitor 2C)
- HSPA1A (heat shock protein family A (Hsp70) member 1A)
- BIRC5 (baculoviral IAP repeat containing 5)
- CCNE2 (cyclin E2)
- MTAP (methylthioadenosine phosphorylase)
- TXN (thioredoxin)
- IL1A (interleukin 1 alpha)
- PTPN13 (protein tyrosine phosphatase non-receptor type 13)
- MAP4K5 (mitogen-activated protein kinase kinase kinase kinase 5)
- CD4 (CD4 molecule)
- TNFSF8 (TNF superfamily member 8)
- CCL27 (C-C motif chemokine ligand 27)
- SOX4 (SRY-box transcription factor 4)
- CADM1 (cell adhesion molecule 1)
- TIAM1 (TIAM Rac1 associated GEF 1)
- MIR223 (microRNA 223)
- FUT3 (fucosyltransferase 3 (Lewis blood group))
- HTRA2 (HtrA serine peptidase 2)
- HSP90AA1 (heat shock protein 90 alpha family class A member 1)
- IRF2 (interferon regulatory factor 2)
- FUT7 (fucosyltransferase 7)
- TCL1A (TCL1 family AKT coactivator A)
- CD151 (CD151 molecule (Raph blood group))
- CD58 (CD58 molecule)
- IL2RA (interleukin 2 receptor subunit alpha)
- MIR145 (microRNA 145)
- IL4R (interleukin 4 receptor)
- ATN1 (atrophin 1)
- STAT6 (signal transducer and activator of transcription 6)
- CDKN2B (cyclin dependent kinase inhibitor 2B)
- TCF7 (transcription factor 7)
- ITK (IL2 inducible T cell kinase)
- TBK1 (TANK binding kinase 1)
- TCF7L2 (transcription factor 7 like 2)
- LDB3 (LIM domain binding 3)
- IL1B (interleukin 1 beta)
- STAT2 (signal transducer and activator of transcription 2)
- TP53 (tumor protein p53)
- IL5 (interleukin 5)
- CAV2 (caveolin 2)
- RGMA (repulsive guidance molecule BMP co-receptor a)
- TGFB2 (transforming growth factor beta 2)
- CSF2 (colony stimulating factor 2)
- CAV1 (caveolin 1)
- FCER2 (Fc epsilon receptor II)
- FUT4 (fucosyltransferase 4)
- LCK (LCK proto-oncogene, Src family tyrosine kinase)
- CAV3 (caveolin 3)
- H3-7 (H3.7 histone (putative))
- H3-3B (H3.3 histone B)
- H3-3A (H3.3 histone A)
- MMP11 (matrix metallopeptidase 11)
- ATF3 (activating transcription factor 3)
- JUND (JunD proto-oncogene, AP-1 transcription factor subunit)
- ICAM1 (intercellular adhesion molecule 1)
- HRAS (HRas proto-oncogene, GTPase)
- F10 (coagulation factor X)
- CASP8 (caspase 8)
- CDKN2A (cyclin dependent kinase inhibitor 2A)
- BAX (BCL2 associated X, apoptosis regulator)
- ITGB2 (integrin subunit beta 2)
- BCL2L1 (BCL2 like 1)
